Interaction between the candidate molecule and the pathway.
Homo sapiens, Enrichr library Enrichr Users Contributed Lists 2020

Set type: gene lists contributed by users
Resource: https://maayanlab.cloud/Enrichr

Genes (37):
- TP53 (tumor protein p53)
- NAT2 (N-acetyltransferase 2)
- NME1-NME2 (NME1-NME2 readthrough)
- PPM1D (protein phosphatase, Mg2+/Mn2+ dependent 1D)
- EIF4EBP1 (eukaryotic translation initiation factor 4E binding protein 1)
- MVD (mevalonate diphosphate decarboxylase)
- MTMR4 (myotubularin related protein 4)
- PLCG2 (phospholipase C gamma 2)
- PYCR3 (pyrroline-5-carboxylate reductase 3)
- POMK (protein O-mannose kinase)
- POLR2F (RNA polymerase II, I and III subunit F)
- CCNE2 (cyclin E2)
- RPS6KB1 (ribosomal protein S6 kinase B1)
- XYLT2 (xylosyltransferase 2)
- POLR2K (RNA polymerase II, I and III subunit K)
- NME1 (NME/NM23 nucleoside diphosphate kinase 1)
- SIK1 (salt inducible kinase 1)
- EPHX2 (epoxide hydrolase 2)
- CCND1 (cyclin D1)
- IDH1 (isocitrate dehydrogenase (NADP(+)) 1)
- PIK3R1 (phosphoinositide-3-kinase regulatory subunit 1)
- NDUFB9 (NADH:ubiquinone oxidoreductase subunit B9)
- AKT1 (AKT serine/threonine kinase 1)
- GPAT4 (glycerol-3-phosphate acyltransferase 4)
- SQLE (squalene epoxidase)
- PTEN (phosphatase and tensin homolog)
- NAT1 (N-acetyltransferase 1)
- GPT2 (glutamic--pyruvic transaminase 2)
- NME2 (NME/NM23 nucleoside diphosphate kinase 2)
- CDKN1A (cyclin dependent kinase inhibitor 1A)
- PIK3CA (phosphatidylinositol-4,5-bisphosphate 3-kinase catalytic subunit alpha)
- NME2P1 (NME2 pseudogene 1)
- TK1 (thymidine kinase 1)
- RDH10 (retinol dehydrogenase 10)
- CPT1A (carnitine palmitoyltransferase 1A)
- ABAT (4-aminobutyrate aminotransferase)
- MGAT4A (alpha-1,3-mannosyl-glycoprotein 4-beta-N-acetylglucosaminyltransferase A)
